# altered G1/S transition pathway

Organism: Rattus norvegicus
Source: Rat Genome Database Pathway Ontology annotations
Evidence codes: ISO sequence orthology

The G1/S transition pathway defines the point when the decision to complete the cell cycle is made. Deregulation of G1/S transition is observed in many human cancers and involves important players/regulators of the pathway.

Genes annotated directly (1):
- Cdkn2a (cyclin-dependent kinase inhibitor 2A): ISO PMID:18772397

Identifier: PW:0001553
Parent terms: is a G1/S transition pathway; is a altered cell cycle pathway, mitotic
